Disease: persistent truncus arteriosus
Species: Homo sapiens
Database: GenCC gene-disease validity submissions
Identifier: MONDO:0018072

Genes (1):
- PLXND1 (plexin D1): supportive (autosomal recessive, Orphanet) PMID:24254849
